Organism: Homo sapiens
Source: ChEA3 tissue library, circulatory
Content: genes co-expressed with the factor in samples of this tissue

Co-expressed genes (300):
FGL1 LY6L PLA1A FOXQ1 FOXJ1 CRABP1 ST6GALNAC1 IHH OLFM1 HTR3A GCGR F11 TACR3 ST6GALNAC2 KLK13 SCARA3 PCSK6 ITGA6 ABCB1 LHCGR ADIPOR1P1 ATP4B PGBD4P8 MTATP6P18 DUX4L52
CEACAM18 CLU C1QTNF6 KLK10 ASRGL1 PRPF38AP1 ANKS1A COLEC10 IL31RA C1orf115 LXN PON2 PTCH1 ATP9A GPR20 NTF6A TMEM120A SRSF1P1 RP11-349A22.3 RP11-662I13.1 VGLL4 ORM1 BEND4 STING1 DCDC2C
FOXF2 RP11-382N13.4 RPS3AP53 RP11-403B2.10 NOS2P2 CTD-2033D24.2 APLP2 GLRXP1 AC090954.5 THBD KCNK12 ARHGEF17 NATP SAMD14 RAI2 CCL24 DLK1 ABCC1 NUP58P1 ZNF608 MBOAT1 CERS4 PCTP CNNM3 LDLRAD3
FRY SULT1C4 ABHD2 CNTRL RAPGEF1 SLC16A14 RTP5 SLC7A3 RP11-684B2.5 CTNND1 ALDH7A1 ANKRD20A10P SCAP SLC23A2 TSPAN12 TSPAN14 CTBP2 PLCG1 ZNF705B ORM2 PHF8 LAPTM4BP2 TM7SF2 HOXA7 BHMT
RP1-144F13.4 VASH1 ZDHHC14 TMEM100 NRROS ADD1 GUCY1B2 FGFBP3 SNCA FGD5 HABP2 GCG TMEM174 F2R ANGEL1 RFLNB FLT1P1 MLLT6 STARD8 GGA2 RP11-451O18.1 TLE1P1 SHROOM1 OSBP2 DOCK6
PALD1 PTPRN2 ZCCHC14 RP11-432N13.2 DUSP15 CPNE2 RNF44 CHRM1 TNFRSF14 EML3 ECE1 ZIC3 UNC93B4 RP11-486E2.1 SUN1 ARHGEF15 CCDC25 PRRC2B CACHD1 DNAJC5G BAZ2A NUDT16 AC019185.2 RP11-536P16.5 MARCKSL1
NCAPD2P1 CLDN5 CARTPT PKD1L1 RAB43 DND1P1 SLC30A3 RP1-164L12.1 JCAD HNRNPA1 MDK RP11-164C12.1 TM4SF18 FNBP1 TRAV8-6 ALKAL1 RP11-106M3.5 ITGA10 C1QTNF5 APP AGAP3 DIO3 KCNF1 MPPED1 RHOBTB1
TNFSF10 RP11-434H6.2 TAL1 PLA2G3 RP3-469D22.1 CHST2 RPS6KA2 WDR6 CICP17 SH2D7 RP1-232L24.4 ZFP64P1 MTND4P13 MAML3 COL4A2 RPL3 IL3RA FOXF1 WRNIP1 PAPLN SELENON GLI3 SHISA3 MAML1 RP11-8J9.5
PRXL2B TMEM204 PBX2 TIPE1 OR10A3 SMARCA4 MAP3K11 SCNN1B LYZL1 TSHZ1 SOX18 LIMD2 LRRC37A4P GHDC COL9A2 MBD6 OBSCN-AS1 GRK2 CRAMP1 LYN HLA-K MADD STK24P1 RP1-203P18.1 NRARP
CST2 KB-1562D12.2 WLS CNN3P1 MAOA CYP27A1 WWC3 PATZ1 KLKB1 DCAF7 EXTL3 AP2B1 CDH13 MANSC1 DAG1 MAN2C1 ARHGAP27 TMEM94 OR8D1 CTD-2021A8.2 RP11-332P22.2 NOP56P3 CTDSP2 TIMELESS RCBTB1
GATA2 WASF2 CTD-2140B24.4 ALDH16A1 RGS12 KHK PCDH12 REPIN1 DAPK1 FRAT1 TSPAN15 FZD9 UQCRFS1P2 CTCF MTCO1P45 HMGN2P31 RP11-79P5.3 RGL2 BRD3 PPP3R2 RDX TTTY25P KDM2A SMARCC2 FOXN3P1
DRD3 RTBDN PPM1F ERG USP44 ARHGEF37 RPSAP53 NAA40 SMAD1 FAF2P1 CHGA GMPR DELE1 ADGRA3 RCC2P6 RFX5 ILF3 CCDC88C HNRNPA1P12 SPRY4 CD34 HMGB1P37 WIZP1 ZCCHC3 ZNF322P1

Transcription factor: MYCN (MYCN proto-oncogene, bHLH transcription factor)
